oxidoreductase activity, acting on metal ions, oxygen as acceptor
Mus musculus, Gene Ontology annotations

Catalysis of an oxidation-reduction in which the oxidation state of metal ion is altered and oxygen acts as an electron acceptor.

Identifier: GO:0016724
Parent terms: is a oxidoreductase activity, acting on metal ions
Child terms with annotated genes: ferroxidase activity (11)
Aspect: molecular function
Evidence codes: IEA electronic annotation; ISO sequence orthology; ISS sequence or structural similarity

Genes annotated directly (1):
- Cp (ceruloplasmin): enables, ISS; IEA; ISO

Further genes annotated to more specific terms (10):
Ftdc2, Fth1, Fthl17b, Fthl17c, Fthl17e, Fthl17f, Ftmt, Fxn, Heph, Hephl1
